Organism: Homo sapiens
Source: Human Phenotype Ontology gene annotations

Genes with this phenotype in their diseases (35):
- SPTLC1 (serine palmitoyltransferase long chain base subunit 1): Juvenile amyotrophic lateral sclerosis (ORPHA:300605, occasional)
- GJC2 (gap junction protein gamma 2): leukodystrophy, hypomyelinating, 2 (OMIM:608804)
- SPTBN1 (spectrin beta, non-erythrocytic 1): developmental delay, impaired speech, and behavioral abnormalities (OMIM:619475, 1/29)
- PIGA (phosphatidylinositol glycan anchor biosynthesis class A): multiple congenital anomalies-hypotonia-seizures syndrome 2 (OMIM:300868, 1/1)
- KARS1 (lysyl-tRNA synthetase 1): Early-onset progressive leukoencephalopathy-central nervous system calcification-deafness-visual impairment syndrome (ORPHA:3240, frequent)
- TTPA (alpha tocopherol transfer protein): Ataxia with vitamin E deficiency (ORPHA:96, frequent)
- NKX6-2 (NK6 homeobox 2): NKX6-2-related autosomal recessive hypomyelinating leukodystrophy (ORPHA:527497, frequent); spastic ataxia 8, autosomal recessive, with hypomyelinating leukodystrophy (OMIM:617560, 3/3)
- AARS1 (alanyl-tRNA synthetase 1): trichothiodystrophy 8, nonphotosensitive (OMIM:619691, 1/2)
- SIGMAR1 (sigma receptor chaperone 1): Juvenile amyotrophic lateral sclerosis (ORPHA:300605, occasional)
- PLP1 (proteolipid protein 1): Pelizaeus-Merzbacher spectrum disorder (OMIM:312080, 1/1)
- KIF1C (kinesin family member 1C): spastic ataxia 2 (OMIM:611302, 5/6)
- HSPD1 (heat shock protein family D (Hsp60) member 1): leukodystrophy, hypomyelinating, 4 (OMIM:612233, 10/10)
- UCHL1 (ubiquitin C-terminal hydrolase L1): early-onset progressive neurodegeneration-blindness-ataxia-spasticity syndrome (OMIM:615491, 4/6)
- GNE (glucosamine (UDP-N-acetyl)-2-epimerase/N-acetylmannosamine kinase): Juvenile amyotrophic lateral sclerosis (ORPHA:300605, occasional)
- HIBCH (3-hydroxyisobutyryl-CoA hydrolase): Neurodegeneration due to 3-hydroxyisobutyryl-CoA hydrolase deficiency (ORPHA:88639, very rare); 3-hydroxyisobutyryl-CoA hydrolase deficiency (OMIM:250620, 1/1)
- SYNE1 (spectrin repeat containing nuclear envelope protein 1): Juvenile amyotrophic lateral sclerosis (ORPHA:300605, occasional)
- POLR1A (RNA polymerase I subunit A): leukodystrophy, hypomyelinating, 27 (OMIM:620675, 2/4)
- TARDBP (TAR DNA binding protein): Juvenile amyotrophic lateral sclerosis (ORPHA:300605, occasional)
- SPG11 (SPG11 vesicle trafficking associated, spatacsin): Juvenile amyotrophic lateral sclerosis (ORPHA:300605, occasional)
- TRMT2B (tRNA methyltransferase 2B): Juvenile amyotrophic lateral sclerosis (ORPHA:300605, occasional)
- VPS13A (vacuolar protein sorting 13 homolog A): Choreoacanthocytosis (ORPHA:2388, occasional)
- ERLIN1 (ER lipid raft associated 1): Juvenile amyotrophic lateral sclerosis (ORPHA:300605, occasional)
- SORD (sorbitol dehydrogenase): Juvenile amyotrophic lateral sclerosis (ORPHA:300605, occasional)
- ATP13A2 (ATPase cation transporting 13A2): Juvenile amyotrophic lateral sclerosis (ORPHA:300605, occasional)
- EIF2AK2 (eukaryotic translation initiation factor 2 alpha kinase 2): leukoencephalopathy, developmental delay, and episodic neurologic regression syndrome (OMIM:618877, 1/9)
- RNU12 (RNA, U12 small nuclear): autosomal recessive spinocerebellar ataxia 33 (OMIM:620208, 6/6)
- SKOR2 (SKI family transcriptional corepressor 2): Valence-Farazi cerebellar ataxia syndrome (OMIM:621386, 6/9)
- SPTLC2 (serine palmitoyltransferase long chain base subunit 2): Juvenile amyotrophic lateral sclerosis (ORPHA:300605, occasional)
- PI4KA (phosphatidylinositol 4-kinase alpha): Gastrointestinal Defects and Immunodeficiency Syndrome 2 (OMIM:619708, 1/5)
- LMNB1 (lamin B1): Adult-onset autosomal dominant leukodystrophy (ORPHA:99027, occasional)
- UBQLN2 (ubiquilin 2): Juvenile amyotrophic lateral sclerosis (ORPHA:300605, occasional)
- LAMA1 (laminin subunit alpha 1): Ataxia-intellectual disability-oculomotor apraxia-cerebellar cysts syndrome (ORPHA:370022, occasional)
- FUS (FUS DNA/RNA binding protein): Juvenile amyotrophic lateral sclerosis (ORPHA:300605, occasional)
- ALS2 (alsin Rho guanine nucleotide exchange factor ALS2): amyotrophic lateral sclerosis type 2, juvenile (OMIM:205100, 1/3); Juvenile amyotrophic lateral sclerosis (ORPHA:300605, occasional)
- TMEM63A (transmembrane protein 63A): leukodystrophy, hypomyelinating, 19, transient infantile (OMIM:618688, 2/4)

Phenotype: Head titubation
A head tremor of moderate speed (3 to 4 Hz) in the anterior-posterior direction.
Identifier: HP:0002599
Parent terms: is a Head tremor; is a Abnormal head movements; is a Titubation
